Set: PASK
Species: Homo sapiens
Database: Harmonizome dataset KEA Substrates of Kinases
Description: PAS domain containing serine/threonine kinase. This gene encodes a member of the serine/threonine kinase family that contains two PAS domains. Expression of this gene is regulated by glucose, and the encoded protein plays a role in the regulation of insulin gene expression. Downregulation of this gene may play a role in type 2 diabetes. Alternatively spliced transcript variants encoding multiple isoforms have been observed for this gene. [provided by RefSeq, Nov 2011] (NCBI Entrez Gene Database, 23178)
Link: http://www.ncbi.nlm.nih.gov/gene/23178
Set type: kinase
Association: substrate-kinase associations from low-throughput or high-throughput phosphoproteomics data
Measurement: association by data aggregation

Genes (3):
- EEF1A1 (eukaryotic translation elongation factor 1 alpha 1)
- PASK (PAS domain containing serine/threonine kinase)
- PDX1 (pancreatic and duodenal homeobox 1)
